Organism: Homo sapiens
Source: Enrichr library CCLE Proteomics 2020
Set type: proteins with high abundance in a cell line or tissue by mass spectrometry
Resource: https://portals.broadinstitute.org/ccle

Genes (583):
ABCB7, ABHD12, ABHD15, ACADVL, ACE, ACOT4, ACTN3, ADAM10, ADAMTS4, ADCK1, ADCK5, ADGRE2, ADNP2, ADPGK, AFDN, AGPAT1, AKAP8, AKAP8L, AKIP1, AKT1, ALG10, ALG8, ANGPTL3, ANO6, APOBEC3A,
APOBEC3B, APOBEC3D, APOBEC3F, APOL1, APOL3, APOL6, AQP1, ARHGAP21, ARHGEF18, ARHGEF39, ARL10, ARL13B, ARL5B, ARL6IP1, ARL8A, ARMC5, ASPHD2, ATAD2, ATAD2B, ATAD3A, ATAD5, ATL2, ATP10D, ATP7A, ATPSCKMT,
ATRX, AURKA, AURKB, B4GALNT1, BAHD1, BAZ2A, BCL2L11, BLM, BMAL2, BRD4, BRF1, BRI3BP, BSCL2, BTBD1, C11orf52, C15orf61, C1D, C3, C6orf47, CA8, CACNA1A, CALHM2, CAND1, CAND2, CCBE1,
CCDC134, CCL5, CCNB2, CCNC, CCNL1, CCSAP, CDC20, CDC27, CDCA7, CDCA8, CDK10, CDK19, CDKN2B, CDS2, CELSR2, CENPB, CENPI, CENPL, CENPM, CENPN, CENPO, CENPQ, CENPU, CFAP45, CGAS,
CGRRF1, CHAF1B, CHD3, CHD5, CKAP5, CLDN4, CLDND1, CLK3, CLK4, CLN6, CLSTN2, CLTCL1, CMTM6, CNNM3, CNNM4, COIL, COL6A1, CS, CSNK1G1, CSNK1G3, CSNK2A1, CTDSP2, CTDSPL2, CX3CL1, CXCR4,
CYB5R3, CYP20A1, CYP7B1, DDX39A, DDX49, DEPDC1, DEPDC1B, DGKE, DHRS7B, DHTKD1, DMAP1, DSE, EBAG9, ECE1, ECT2, EFNB3, EFR3A, EHMT2, EIF4A3, EMC1, EMC2, EMC3, EMC4, EMC9, EP300,
ERAP1, ESCO2, ESPL1, EXO1, F2RL1, FADS1, FAF2, FAM171A2, FAM171B, FAM3C, FANCA, FANCE, FANCG, FAP, FASTKD4, FBH1, FBL, FBLL1, FBLN2, FBXL6, FBXO38, FBXO46, FBXW11, FGFBP1, FHOD3,
FIRRM, FKRP, FLRT2, FOXC2, FOXRED2, FRK, FRS2, FZD4, FZD7, GATD3, GDPD1, GIPC3, GLCE, GNAO1, GOLGA7, GPR39, GRIP1, GRTP1, GUF1, H1-1, H1-6, H2AX, H2AZ2, H2BC11, H3C1,
H4C1, HACD3, HACL2, HAL, HARS2, HASPIN, HERC2, HERC5, HERC6, HLA-C, HMGN3, HOMER3, HP1BP3, HPSE, HS6ST1, HSH2D, HSPA13, HSPA1A, HYAL2, IARS2, ICOSLG, IDH2, IDH3B, IER3IP1, IFI44L,
IFI6, IFIH1, IFNGR1, IL32, INF2, ING1, INPP5K, INTS2, IRF7, ISL2, ITPRIPL2, JAGN1, JRKL, KCNH1, KCNK1, KCNN4, KCP, KDM1B, KDM2B, KDSR, KIAA2013, KIF14, KIF18A, KIF18B, KIF1A,
KIF20A, KIF20B, KIF22, KIF23, KIF2C, KIFC1, KLF10, KLHDC7B, KLHL18, KMT5C, KNL1, KPNA2, KRR1, LAMP3, LCA5, LEPROTL1, LLGL1, LLPH, LMNB1, LRRC59, LY6K, LYAR, LYPD1, LYSMD3, MACROH2A1,
MANBAL, MAPK8, MASTL, MAU2, MAZ, MED12, MED16, MELK, MFSD11, MGP, MGST2, MICB, MIPOL1, MIS12, MIS18A, MIS18BP1, MMGT1, MOS, MRPL22, MRPS15, MRPS5, MTA1, MTCH2, MTIF2, MTNAP1,
MTPAP, MUC21, MUL1, MYO1F, MYO3B, NAA30, NDC1, NDUFB3, NET1, NFATC1, NFE2L3, NFIX, NIPA1, NKRF, NLRP10, NOA1, NOP56, NOP58, NOTCH3, NPR3, NR2C1, NSD3, NTN1, NUP85, NUSAP1,
OIP5, PALB2, PAN3, PARP10, PARP12, PATZ1, PAXBP1, PCNX3, PCSK1N, PCYOX1L, PDE8A, PDS5A, PEMT, PFKFB4, PHF13, PHF14, PHIP, PIAS1, PIGK, PIGN, PIGS, PIGX, PIK3IP1, PIMREG, PISD,
PKP1, PLA2G2D, PLAUR, PLK1, PLOD1, PLSCR1, PLSCR4, PLXDC2, PMEPA1, POLDIP3, POLR2A, POLR2B, POLRMT, POMT2, POP5, PPP1R16A, PRC1, PRICKLE3, PRODH, PROM2, PRPF38A, PRR11, PTP4A2, PTPRA, PTPRD,
PTTG1IP, PUM1, PXMP2, PXMP4, PXYLP1, RAB12, RAB21, RAB2A, RAB2B, RAB8A, RACGAP1, RALBP1, RAP1B, RAP2B, RAP2C, RAPGEF2, RAPGEF3, RAPGEF4, RARG, RB1CC1, RCN3, RDH11, REEP3, REV3L, RFX7,
RGS12, RHBDD3, RHBDF2, RHBDL2, RMI1, RNF185, RPL36AL, RUFY2, S100A5, SACK1D, SAYSD1, SCAMP2, SCNN1B, SELENOS, SERPINA3, SEZ6L2, SGO1, SGO2, SHPRH, SIAH1, SIN3A, SIVA1, SKOR1, SLC19A1, SLC25A17,
SLC25A19, SLC25A31, SLC25A32, SLC25A33, SLC25A35, SLC25A36, SLC25A5, SLC29A1, SLC35E1, SLC43A2, SLC44A1, SLC45A4, SLC46A3, SLC52A2, SLC5A6, SLC66A2, SLC6A8, SLC9A7, SLCO3A1, SLF1, SLIT1, SLITRK6, SMARCA5, SMC1B, SMC3,
SMOC1, SMU1, SMYD2, SMYD3, SNRPE, SORCS2, SPAG1, SPRTN, SPTA1, SPTLC3, SPX, SRCAP, SRD5A3, SREBF1, STAG2, STAT2, STX5, STXBP3, SULF2, SUSD6, SUV39H2, SVIP, SYNE2, TACSTD2, TADA1,
TAF2, TAOK2, TAP1, TARBP1, TBC1D12, TBC1D20, TBL3, TCEAL2, TCF20, TCTN2, TFAM, TFB1M, TFIP11, TFRC, THBS1, THEM6, THOC2, THOC5, THRA, THSD7A, TICRR, TIMELESS, TIMM21, TK1, TLCD4,
TLL1, TM2D1, TM9SF4, TMCO1, TMED10, TMED4, TMEM109, TMEM167A, TMEM209, TMEM230, TMEM267, TMEM39B, TMEM41B, TMEM67, TMEM68, TMTC2, TMTC4, TMX1, TMX3, TNFSF10, TOP1MT, TOP3A, TP53, TPRA1, TPX2,
TRABD, TRAF3, TRAPPC2, TRIM13, TRIM35, TRIQK, TRPM4, TRPM6, TSFM, TSPAN6, TTC13, TTLL5, TVP23C, U2SURP, UBAC2, UBIAD1, URB1, URB2, USP12, USP31, USP6NL, VANGL2, VAPA, VEZF1, VTCN1,
WDR3, WDR36, WDR76, WIZ, WWOX, XAF1, XRN2, XYLT2, YIF1B, ZBTB2, ZBTB21, ZBTB39, ZBTB4, ZBTB41, ZC3H3, ZDHHC18, ZDHHC4, ZDHHC6, ZMPSTE24, ZMYM3, ZMYND11, ZNF250, ZNF251, ZNF341, ZNF48,
ZNF532, ZNF564, ZNF592, ZNF593, ZNF623, ZNF689, ZNF770, ZSCAN29

Gene set: HCC1143 BREAST TenPx16
